Organism: Homo sapiens
Source: MSigDB 2026.2.Hs, GO cellular component

Members (6):
- ARL6IP1 (ARL6 interacting reticulophagy regulator 1)
- SEC61A1 (SEC61 translocon subunit alpha 1)
- SEC61A2 (SEC61 translocon subunit alpha 2)
- SEC61B (SEC61 translocon subunit beta)
- SEC61G (SEC61 translocon subunit gamma)
- SSR4 (signal sequence receptor subunit 4)

Set: GOCC_SEC61_TRANSLOCON_COMPLEX
Sec61 translocon complex
Exact source: GO:0005784
